Organism: Homo sapiens
Source: Harmonizome dataset COSMIC Cell Line Gene CNV Profiles
Set type: cell line
Association: gene-cell line associations by copy number variation of gene across cell lines
Measurement: copy number variation by microarray

High copy number (29):
OR4C11, TRIM51HP, OR7E5P, NOL4, OR5F1, OR10AG1, OR5I1, OR5L2, OR5L1, OR5D16, OR5D14, OR5W2, OR4A15, OR5D18, OR5D13, TRIM51, OR4A16, OR5J2, OR8I2, OR8J3, OR4C16, OR4C15, OR8K5, OR5AS1, OR8H3,
OR8H2, POU5F1B, MIR1204, PVT1

Low copy number (11):
- MFAP3 (microfibril associated protein 3)
- FAM114A2 (family with sequence similarity 114 member A2)
- MIR591 (microRNA 591)
- RAD18 (RAD18 E3 ubiquitin protein ligase)
- VCL (vinculin)
- AP3M1 (adaptor related protein complex 3 subunit mu 1)
- ADK (adenosine kinase)
- ZNF826P (zinc finger protein 826, pseudogene)
- PSG4 (pregnancy specific beta-1-glycoprotein 4)
- LOC284344 (uncharacterized LOC284344)
- BTNL3 (butyrophilin like 3)

Gene set: KYSE-220
cell line derived from -666 (Catalogue of Somatic Mutations In Cancer)
